# Wormian bones

Organism: Mus musculus
Source: Mouse Genome Informatics, Mammalian Phenotype annotations of single-gene genotypes

presence of small extra bone segments, usually of irregular shape and variable size, arising in fontanelles and/or adjacent to or along the cranial sutures, and formed from additional and separate centers of ossification of the cranium; in humans, Wormian bones are most frequently located in the lambdoid or coronal suture, and have been seen in the fontanelles, particularly the posterior fontanelle

Genes whose perturbation gives this phenotype (4):
- Hyal2 (hyaluronoglucosaminidase 2): Hyal2<tm1.1Bfla>/Hyal2<tm1.1Bfla> PMID:18772348
- Dlx5 (distal-less homeobox 5): Dlx5<tm1Levi>/Dlx5<tm1Levi> PMID:10433909
- Sh3pxd2b (SH3 and PX domains 2B): Sh3pxd2b<Gt(GST_1527_E5)Lex>/Sh3pxd2b<Gt(GST_1527_E5)Lex> PMID:20137777
- Dbf (doublefoot): Dbf/Dbf<+> PMID:9758139

Identifier: MP:0030030
Synonyms: extra bones within cranial sutures; intra sutural bones; intrasutural bones; islands of bone within cranial sutures or fontanelles
Parent terms: is a abnormal fontanelle morphology
